Relations of Homo sapiens TSC22D4 in curated interaction databases, through Pathway Commons

TSC22D4 interacts with ABLIM1 (IntAct/BioGRID/HPRD) [PMID 16189514]; ABRAXAS2 (BioGRID) [PMID 33961781]; AIFM1 (IntAct/BioGRID/HPRD) [PMID 16713569]; APIP (IntAct/BioGRID) [PMID 25416956, 33961781]; ARHGAP9 (IntAct/BioGRID) [PMID 32296183]; BLZF1 (BioGRID) [PMID 25416956]; BTRC (IntAct/BioGRID) [PMID 26186194, 28514442, 33961781]; C1orf146 (BioGRID) [PMID 33961781]; CA10 (BioGRID) [PMID 33961781]; CBX8 (IntAct/BioGRID) [PMID 32296183]; CCDC146 (IntAct/BioGRID) [PMID 25416956]; CCDC33 (IntAct/BioGRID/HPRD) [PMID 16189514]; CCDC42 (IntAct/BioGRID/HPRD) [PMID 16189514]; CCNK (IntAct/BioGRID) [PMID 16189514]; CDC23 (IntAct/BioGRID/HPRD) [PMID 16189514, 32296183]; CDC45 (BioGRID) [PMID 33961781]; CDK5R1 (IntAct/BioGRID/HPRD) [PMID 16189514]; CHAT (IntAct) [PMID 32814053]; CKS2 (IntAct/BioGRID/HPRD) [PMID 16189514]; CLU (IntAct/BioGRID) [PMID 21988832]; CPVL (BioGRID) [PMID 26186194, 33961781]; CRTAP (IntAct/BioGRID) [PMID 26186194, 28514442, 33961781]; CTNNAL1 (IntAct/BioGRID) [PMID 32296183]; CUL1 (IntAct/BioGRID) [PMID 26186194, 28514442]; ELOB (BioGRID) [PMID 31253590].
TSC22D4 interacts with ELOC (BioGRID) [PMID 26186194]; ENKD1 (IntAct/BioGRID/HPRD) [PMID 16189514]; FBXW11 (IntAct/BioGRID) [PMID 26186194, 28514442, 33961781]; FBXW7 (IntAct/BioGRID) [PMID 27229929]; FGFR3 (IntAct) [PMID 32814053]; FRMD6 (IntAct/BioGRID/HPRD) [PMID 16189514]; FXR2 (IntAct/BioGRID/HPRD) [PMID 16189514]; GOLGA2 (BioGRID) [PMID 25416956]; GORASP2 (IntAct/BioGRID/HPRD) [PMID 16189514]; GRN (IntAct) [PMID 32814053]; HNRNPA1 (IntAct/BioGRID) [PMID 30021884]; HNRNPL (BioGRID) [PMID 28611215]; HSPB1 (IntAct) [PMID 32814053]; IFT172 (BioGRID) [PMID 26186194]; KEAP1 (IntAct/BioGRID) [PMID 19615732, 21988832, 23382044, 26186194, 33961781]; KIF1B (IntAct) [PMID 32814053]; KPNA2 (BioGRID) [PMID 21988832]; KRT40 (BioGRID) [PMID 25416956]; LANCL1 (BioGRID) [PMID 33961781]; LBP (BioGRID) [PMID 21988832]; LHX4 (IntAct/BioGRID) [PMID 28514442, 33961781]; LMO1 (IntAct/BioGRID) [PMID 32296183]; LMO2 (IntAct/BioGRID) [PMID 25416956]; LNX1 (IntAct/BioGRID/HPRD) [PMID 16189514]; LRWD1 (BioGRID) [PMID 26186194, 33961781].
TSC22D4 interacts with MAD2L1 (IntAct/BioGRID/HPRD) [PMID 16189514, 25416956, 26186194, 28514442, 33961781]; MAD2L1BP (IntAct/BioGRID) [PMID 26186194, 28514442, 33961781]; MICALL2 (BioGRID) [PMID 36307841]; MTHFS (IntAct/BioGRID/HPRD) [PMID 16189514]; MYLIP (IntAct/BioGRID) [PMID 25416956]; MYO15B (BioGRID) [PMID 32296183]; NIF3L1 (IntAct/BioGRID) [PMID 16189514]; NOC4L (IntAct/BioGRID/HPRD) [PMID 16189514]; NRBP1 (IntAct/BioGRID/HPRD) [PMID 16189514, 21516116, 25416956, 26186194, 28514442, 31515488 and 4 more]; NRBP2 (IntAct/BioGRID) [PMID 25416956, 26186194, 28514442, 32707033, 33961781]; P3H1 (BioGRID) [PMID 26186194, 33961781]; P3H2 (BioGRID) [PMID 33961781]; P4HA1 (IntAct/BioGRID) [PMID 26186194, 28514442, 33961781]; P4HA2 (BioGRID) [PMID 26186194]; PCBP1 (IntAct/BioGRID/HPRD) [PMID 16713569]; PCDH17 (IntAct/BioGRID) [PMID 32296183]; PDPR (IntAct/BioGRID) [PMID 26186194, 28514442, 33961781]; PGRMC2 (HPRD) [PMID 16189514]; PIH1D1 (IntAct/BioGRID/HPRD) [PMID 16189514, 25416956]; PIN1 (IntAct/BioGRID/HPRD) [PMID 16189514, 21516116, 25416956, 32296183]; PKM (IntAct) [PMID 24606918]; POLR1C (IntAct/BioGRID) [PMID 25416956, 32296183]; POLR3D (BioGRID) [PMID 33961781]; PPL (IntAct/BioGRID) [PMID 25416956]; PRKAA1 (IntAct/BioGRID) [PMID 25416956].
TSC22D4 interacts with PRKAA2 (IntAct/BioGRID) [PMID 25416956]; PRKACA (BioGRID) [PMID 33957083]; PRKD2 (IntAct/BioGRID) [PMID 26186194, 28514442, 33961781]; PRNP (IntAct/BioGRID/HPRD) [PMID 16713569]; PSMA1 (IntAct/BioGRID/HPRD) [PMID 16189514]; PSMA7 (BioGRID) [PMID 33961781]; RACK1 (IntAct/BioGRID/HPRD) [PMID 16189514]; RAP1GDS1 (IntAct/BioGRID) [PMID 26186194, 28514442, 33961781]; RHOA (IntAct/BioGRID) [PMID 26186194, 28514442, 33961781]; RIGI (BioGRID) [PMID 32513696]; RNF11 (IntAct) [PMID 32814053]; SACS (IntAct/BioGRID/HPRD) [PMID 16713569]; SAT1 (IntAct/BioGRID/HPRD) [PMID 16189514]; SFN (IntAct) [PMID 36931259]; SH2B3 (BioGRID) [PMID 33961781]; SMAD3 (IntAct/BioGRID) [PMID 21988832]; SMARCB1 (IntAct/BioGRID) [PMID 27229929]; SMG8 (BioGRID) [PMID 26186194]; STK39 (IntAct/BioGRID) [PMID 26186194, 28514442, 33961781]; SYT17 (IntAct/BioGRID/HPRD) [PMID 16189514]; TBL1X (IntAct/BioGRID) [PMID 26186194, 28514442, 33961781]; TBL1XR1 (BioGRID) [PMID 26186194, 33961781]; TCL1A (BioGRID) [PMID 33961781]; TEX11 (IntAct/BioGRID/HPRD) [PMID 16189514, 25416956]; TLE5 (BioGRID) [PMID 25416956].
TSC22D4 interacts with TRIM55 (IntAct/BioGRID) [PMID 31391242]; TRIM63 (IntAct/BioGRID) [PMID 31391242]; TSC22D1 (IntAct/BioGRID/HPRD) [PMID 10488076, 26186194, 28514442, 33961781]; TSC22D2 (IntAct/BioGRID) [PMID 26186194, 28514442, 33961781]; TSC22D3 (IntAct/BioGRID) [PMID 26186194, 28514442, 33961781]; TSPOAP1 (BioGRID) [PMID 24722188]; TTL (IntAct/BioGRID) [PMID 26186194, 28514442, 33961781]; UBLCP1 (IntAct/BioGRID/HPRD) [PMID 16189514]; UBQLN1 (IntAct) [PMID 32814053]; UTS2 (HPRD) [PMID 12508107]; VBP1 (IntAct/BioGRID) [PMID 32296183]; WARS2 (HPRD) [PMID 16189514]; WDR6 (BioGRID) [PMID 33961781]; WFS1 (IntAct) [PMID 32814053]; WNK1 (IntAct/BioGRID) [PMID 26186194, 28514442, 33961781]; WNK2 (IntAct/BioGRID) [PMID 26186194, 28514442, 33961781]; WNK3 (IntAct/BioGRID) [PMID 26186194, 28514442, 33961781]; YWHAG (IntAct/BioGRID) [PMID 36931259]; YWHAH (IntAct/BioGRID) [PMID 36931259]; YWHAZ (BioGRID) [PMID 36931259]; ZBTB24 (IntAct/BioGRID) [PMID 25416956, 32296183]; ZMYND10 (IntAct/BioGRID/HPRD) [PMID 16189514, 25416956]; ZNF558 (BioGRID) [PMID 33961781]; ZNF580 (IntAct/BioGRID/HPRD) [PMID 16189514].